Organism: Mus musculus
Source: miEAA, GO Annotations indirect mature

microRNAs (28):
- mmu-miR-1192
- mmu-miR-136-5p
- mmu-miR-146a-5p
- mmu-miR-1958
- mmu-miR-223-3p
- mmu-miR-26a-5p
- mmu-miR-297b-3p
- mmu-miR-30a-5p
- mmu-miR-30c-5p
- mmu-miR-323-3p
- mmu-miR-324-3p
- mmu-miR-329-3p
- mmu-miR-34b-5p
- mmu-miR-362-3p
- mmu-miR-376c-3p
- mmu-miR-466a-3p
- mmu-miR-466d-3p
- mmu-miR-466e-3p
- mmu-miR-466f-3p
- mmu-miR-466n-3p
- mmu-miR-466q
- mmu-miR-467f
- mmu-miR-467g
- mmu-miR-495-3p
- mmu-miR-669c-3p
- mmu-miR-669f-3p
- mmu-miR-669m-3p
- mmu-miR-7b-5p

microRNA set: planar cell polarity pathway involved in axon guidance (GO:1904938)
